Relations of Homo sapiens SMKR1 in curated interaction databases, through Pathway Commons

SMKR1 interacts with RPS27A (BioGRID) [PMID 30021884]; UBA52 (IntAct/BioGRID) [PMID 30021884]; UBB (BioGRID) [PMID 30021884]; UBC (BioGRID) [PMID 30021884].